# lateral ganglionic eminence cell proliferation (GO:0022018)

Organism: Mus musculus
Source: miEAA, GO Annotations indirect mature

microRNAs (3):
- mmu-miR-1264-3p
- mmu-miR-3963
- mmu-miR-687
